Organism: Homo sapiens
Source: DisGeNET, all sources
Class: Finding

Score 0.3 or more (4):
AP1B1 PIGB APC2 WDR37

Score 0.1 to 0.3 (20):
- ATP5F1D (ATP synthase F1 subunit delta)
- BDNF (brain derived neurotrophic factor)
- TPP1 (tripeptidyl peptidase 1)
- COL11A1 (collagen type XI alpha 1 chain)
- COL11A2 (collagen type XI alpha 2 chain)
- FGFR2 (fibroblast growth factor receptor 2)
- GNAQ (G protein subunit alpha q)
- GNAS (GNAS complex locus)
- HGD (homogentisate 1,2-dioxygenase)
- INSR (insulin receptor)
- ITPR1 (inositol 1,4,5-trisphosphate receptor type 1)
- MEN1 (menin 1)
- NBN (nibrin)
- PAX6 (paired box 6)
- PEX13 (peroxisomal biogenesis factor 13)
- WT1 (WT1 transcription factor)
- IKBKG (inhibitor of nuclear factor kappa B kinase regulatory subunit gamma)
- DNAH11 (dynein axonemal heavy chain 11)
- POLR3A (RNA polymerase III subunit A)
- ABCA12 (ATP binding cassette subfamily A member 12)

Disease: Hearing abnormality
UMLS: C4025860
